Therapeutic Target Database, clinical trial target

Drugs by highest clinical status
Phase 1: Unacylated ghrelin (inhibitor)

Function: Specific ligand for the growth hormone secretagogue receptor type 1 (ghsr) inducing the release of growth hormone from the pituitary. Has an appetite-stimulating effect, induces adiposity and stimulates gastric acid secretion.Involved in growth regulation.
Synonyms: UNQ524/PRO1066; Motilin-related peptide; M46 protein; Growth hormone secretagogue; Growth hormone releasing peptide; Gastric peptide ghrelin; GHRL
Gene: GHRL
Target: Ghrelin (GHRL)
